# malignant astrocytoma

Organism: Drosophila melanogaster
Source: Alliance of Genome Resources disease annotations
Evidence codes: IEA electronic annotation

A malignant glioma that is has material basis in astrocyte cells, a type of star-shaped glial cell, located in the brain and spinal cord.

Associated genes (22):
- Akt (Akt kinase): marker via orthology, IEA based on AKT2 (Hsa), AKT3 (Hsa); IEA based on AKT1 (Hsa)
- bbg (big bang): marker via orthology, IEA based on IL16 (Hsa)
- betaTub56D (beta-Tubulin at 56D): implicated via orthology, IEA based on TUB2 (Sce)
- betaTub60D (beta-Tubulin at 60D): implicated via orthology, IEA based on TUB2 (Sce)
- betaTub85D (beta-Tubulin at 85D): implicated via orthology, IEA based on TUB2 (Sce)
- betaTub97EF (beta-Tubulin at 97EF): implicated via orthology, IEA based on TUB2 (Sce)
- Brd7-9 (Bromodomain containing 7/9): marker via orthology, IEA based on BRD7 (Hsa)
- CaMKII (Calcium/calmodulin-dependent protein kinase II): marker via orthology, IEA based on CAMK2G (Hsa)
- CycD (Cyclin D): marker via orthology, IEA based on CCND1 (Hsa)
- Dok (Downstream of kinase): marker via orthology, IEA based on DOK2 (Hsa)
- Fas3 (Fasciclin 3): implicated via orthology, IEA based on CADM2 (Hsa)
- JhI-21 (Juvenile hormone Inducible-21): marker via orthology, IEA based on SLC7A5 (Hsa)
- lic (licorne): marker via orthology, IEA based on MAP2K3 (Hsa)
- mnd (minidiscs): marker via orthology, IEA based on SLC7A5 (Hsa)
- mre11 (meiotic recombination 11): marker via orthology, IEA based on MRE11 (Hsa)
- Nedd8 (Nedd8 ubiquitin like modifier): marker via orthology, IEA based on NEDD8 (Hsa)
- Nf1 (Neurofibromin 1): marker via orthology, IEA based on NF1 (Hsa)
- Pcmt (Protein-L-isoaspartate (D-aspartate) O-methyltransferase): marker via orthology, IEA based on PCMT1 (Hsa)
- Psi (P-element somatic inhibitor): marker via orthology, IEA based on FUBP1 (Hsa)
- Raf (Raf oncogene): implicated via orthology, IEA based on BRAF (Hsa)
- Ras85D (Ras oncogene at 85D): implicated via orthology, IEA based on Hras (Mmu), KRAS (Hsa)
- XNP (XNP): marker via orthology, IEA based on ATRX (Hsa)

Further genes annotated to more specific terms (93):
agt GstT1 p53 Nrg Arp3 Pvf1 CG7772 NSD l(2)gl fh mav Idgf2 Shawl Kdm4B Fili fw Idgf5 GstT2 MESK2 Kdm4A osa Spn85F asp krz cact
Ptp4E Pi3K21B E2f1 Caf1-180 Idgf3 Elp1 Hasp lin-28 XRCC1 Rtel1 Pc stv Ptp10D RpL35A Cht10 Cht7 bel Idh awd E(z) CtsB Dsor1 ltl Apc2 GstT3
orb PolE1 ltk Atg6 Alk l(2)k09022 Cdk4 smo CG43366 Bhmt sima Lztr1 gig Idgf1 CG2082 GstT4 Cirl Caf1-105 Stat92E fabp ptc Cht9 Su(fu) Fas2 arm
Pi3K92E Rbf2 eEF2 Idgf4 Pvr InR RpL5 CG10621 SmE Shaw not Apc Spn27A rl Idgf6 unc-104 NKAIN PHDP

Identifier: DOID:3069
Synonyms: astrocytic glioma; astrocytic gliomas; astrocytic tumor; astrocytoma; astrocytoma, no ICD-O subtype; astrocytomas
Parent terms: is a high grade glioma; is a cerebrum cancer
Child terms with annotated genes: glioblastoma (62); anaplastic astrocytoma (2); childhood astrocytic tumor (1); pilocytic astrocytoma (1); fibrillary astrocytoma (1); astroblastoma (45)
